Curated Gene Ontology annotations of one organism
Evidence codes: EXP inferred from experiment; IDA direct assay; IEP expression pattern; ISS sequence or structural similarity

cytoplasm (cellular component, GO:0005737)
- FPS1 (Farnesyl pyrophosphate synthase): located in, ISS
- A0A2H4HHY6 (Putative aldehyde oxidase Art an 7): located in, IDA PMID:30970365

cytosol (cellular component, GO:0005829)
- DBR2 (Artemisinic aldehyde Delta(11(13)) reductase): located in, IDA PMID:18495659

endoplasmic reticulum (cellular component, GO:0005783)
- CYP71AV1 (Amorpha-4,11-diene 12-monooxygenase): located in, IDA PMID:23638869

endoplasmic reticulum membrane (cellular component, GO:0005789)
- CYP71AV1: located in, EXP PMID:23638869

nucleus (cellular component, GO:0005634)
- FPS1: located in, ISS
- ADH1 (Alcohol dehydrogenase 1): located in, ISS

geranyl diphosphate metabolic process (biological process, GO:0033383)
- QH1 (R-linalool synthase QH1, chloroplastic): involved in, IDA PMID:10562427
- QH5 (R-linalool synthase QH5, chloroplastic): involved in, IDA PMID:10562427

response to gibberellin (biological process, GO:0009739)
- AMS1 (Amorpha-4,11-diene synthase): involved in, IEP
- FPS1: involved in, IEP

response to reactive oxygen species (biological process, GO:0000302)
- AMS1: involved in, IEP PMID:11289612

response to wounding (biological process, GO:0009611)
- QH1: involved in, IEP PMID:10562427
- QH5: involved in, IEP PMID:10562427

sesquiterpene biosynthetic process (biological process, GO:0051762)
- CPR1 (NADPH--cytochrome P450 reductase 1): involved in, IDA PMID:16612385
- QHS1 (Beta-caryophyllene synthase): involved in, IDA PMID:12409018
- CPR2 (NADPH--cytochrome P450 reductase 2): involved in, ISS
- CYP71AV1: involved in, IDA PMID:16612385

sesquiterpene metabolic process (biological process, GO:0051761)
- AMS1: involved in, IDA PMID:11032404; involved in, IDA PMID:11289612; involved in, IDA PMID:11185551

(-)-E-beta-caryophyllene synthase activity (molecular function, GO:0080016)
- QHS1: enables, IDA PMID:12409018

(2E,6E)-farnesyl diphosphate synthase activity (molecular function, GO:0004337)
- FPS1: enables, EXP PMID:8682304

NADPH-hemoprotein reductase activity (molecular function, GO:0003958)
- CPR1: enables, IDA PMID:16612385
- CPR2: enables, ISS

R-linalool synthase activity (molecular function, GO:0034008)
- QH1: enables, IDA PMID:10562427
- QH5: enables, IDA PMID:10562427

amorpha-4,11-diene 12-monooxygenase activity (molecular function, GO:0062150)
- CYP71AV1: enables, IDA PMID:16458889; enables, IDA PMID:23246612; enables, IDA PMID:16612385

amorpha-4,11-diene synthase activity (molecular function, GO:0034006)
- AMS1: enables, IDA PMID:11289612; enables, IDA PMID:11032404; enables, IDA PMID:11185551

dimethylallyltranstransferase activity (molecular function, GO:0004161)
- FPS1: enables, EXP PMID:8682304

galactose oxidase activity (molecular function, GO:0045480)
- A0A2H4HHY6: NOT enables, IDA PMID:29220102

magnesium ion binding (molecular function, GO:0000287)
- QH1: enables, IDA PMID:10562427

oxidoreductase activity (molecular function, GO:0016491)
- CPR1: enables, IDA PMID:16612385
- CPR2: enables, ISS

oxidoreductase activity, acting on the CH-CH group of donors, NAD or NADP as acceptor (molecular function, GO:0016628)
- DBR2: enables, IDA PMID:18495659

pinene synthase activity (molecular function, GO:0050550)
- QH6 ((-)-beta-pinene synthase, chloroplastic): enables, EXP PMID:12226526

Organism: Artemisia annua
